Set: CTCF_limb_mm9_1 (part 1 of 2)
Species: Mus musculus (genes given as human orthologs)
Database: Harmonizome dataset ENCODE Transcription Factor Binding Site Profiles
Set type: transcription factor binding site profile
Association: gene-transcription factor binding site profile associations by binding of transcription factor near transcription start site of gene in cell line
Measurement: transcription factor DNA-binding by ChIP-seq

Genes (5541):
AAAS, AADAT, AAMDC, AAMP, AANAT, AARS2, AASDH, ABCA1, ABCA2, ABCA3, ABCA7, ABCB4, ABCB7, ABCB8, ABCC10, ABCC5, ABCC8, ABCC9, ABCD1, ABCD2, ABCD4, ABCG1, ABHD11, ABHD13, ABHD14A,
ABHD14B, ABHD15, ABHD17B, ABHD18, ABHD5, ABHD8, ABI1, ABI3, ABLIM3, ABR, ABRACL, ABT1, ABTB1, ABTB2, ABTB3, ACAA2, ACACA, ACADM, ACADVL, ACAN, ACAP2, ACBD4, ACBD5, ACCS, ACCSL,
ACE, ACHE, ACIN1, ACKR3, ACLY, ACOT11, ACOT2, ACOT9, ACP7, ACRBP, ACSS2, ACTA1, ACTB, ACTL10, ACTL6B, ACTN1, ACTN2, ACTR1A, ACTR3, ACTR3B, ACVR1, ACVR1B, ACVR2B, ACYP2, ADAM12,
ADAM15, ADAM17, ADAM22, ADAM32, ADAM9, ADAMTS1, ADAMTS10, ADAMTS14, ADAMTS15, ADAMTS16, ADAMTS17, ADAMTS19, ADAMTS2, ADAMTS20, ADAMTS5, ADAMTS7, ADAMTS8, ADAMTSL5, ADAP1, ADAP2, ADAR, ADAT1, ADCK5, ADCY2, ADCY4,
ADCY5, ADCY7, ADCY8, ADD2, ADGRB1, ADGRB2, ADGRF3, ADHFE1, ADK, ADM, ADNP, ADNP2, ADO, ADORA2A, ADPGK, ADPRHL1, ADPRM, ADPRS, ADRA1B, ADRA1D, ADRA2A, ADRA2B, ADRA2C, ADRB3, ADRM1,
ADSL, ADSS1, AEBP1, AFAP1, AFAP1L2, AFG1L, AFG2A, AFG2B, AFMID, AGAP2, AGBL2, AGER, AGFG1, AGO1, AGO2, AGPAT2, AGRN, AGTPBP1, AGTR1, AHCTF1, AHCYL1, AHDC1, AHNAK, AHR, AHRR,
AHSA1, AHSA2P, AIF1L, AIFM3, AIG1, AIMP1, AIP, AIPL1, AIRE, AIRN, AJAP1, AJM1, AJUBA, AK3, AKAP14, AKAP7, AKAP8, AKAP8L, AKIRIN1, AKR1B1, AKR1E2, AKT1, ALCAM, ALDH16A1, ALDH18A1,
ALDH1A2, ALDH2, ALDH3A2, ALDH5A1, ALDH7A1, ALDH8A1, ALDOA, ALG10B, ALG3, ALG5, ALG9, ALKBH2, ALKBH3, ALKBH4, ALKBH5, ALKBH7, ALKBH8, ALOX12P2, ALOXE3, ALPK1, ALPL, ALS2, ALX3, ALX4, AMD1,
AMD1P2, AMDHD1, AMFR, AMH, AMIGO3, AMMECR1L, AMN, AMOT, AMOTL2, AMPD2, AMPH, AMZ2, ANAPC5, ANAPC7, ANGPTL2, ANGPTL6, ANK2, ANK3, ANKH, ANKLE1, ANKRA2, ANKRD11, ANKRD13B, ANKRD13D, ANKRD16,
ANKRD2, ANKRD27, ANKRD34A, ANKRD34C, ANKRD35, ANKRD39, ANKRD40, ANKRD42, ANKRD44, ANKRD45, ANKRD46, ANKRD52, ANKRD6, ANKRD60, ANKS1B, ANKZF1, ANP32B, ANTXR1, ANTXR2, ANXA5, AOC2, AOX1, AP1AR, AP1B1, AP1G2,
AP1M1, AP1M2, AP1S2, AP3M1, AP3S1, AP4E1, AP4S1, AP5B1, AP5S1, APBA1, APBA2, APBB2, APEH, APEX2, APH1A, API5, APLF, APLN, APMAP, APOA1, APOB, APOBEC3B, APOE, APOL2, APOLD1,
APOO, APP, APPL1, APPL2, AQP1, AQR, ARF3, ARF5, ARF6, ARFGAP1, ARFRP1, ARGLU1, ARHGAP11A, ARHGAP23, ARHGAP24, ARHGAP26, ARHGAP27, ARHGAP30, ARHGAP39, ARHGAP42, ARHGAP45, ARHGAP9, ARHGDIA, ARHGEF1, ARHGEF12,
ARHGEF16, ARHGEF17, ARHGEF28, ARHGEF37, ARHGEF39, ARID1B, ARID2, ARID3A, ARID3C, ARIH2, ARK2N, ARL10, ARL15, ARL2, ARL3, ARL4A, ARL5C, ARL8A, ARL8B, ARMC5, ARMC7, ARMC8, ARMCX4, ARMCX6, ARMH1,
ARPC1A, ARPC3, ARPC5, ARRB1, ARRB2, ARRDC1, ARRDC2, ARRDC3, ARSB, ARSG, ARTN, ARVCF, ASAP2, ASB13, ASB16, ASB4, ASB6, ASB7, ASCL1, ASCL2, ASCL4, ASCL5, ASF1A, ASF1B, ASGR1,
ASIC1, ASIC4, ASIC5, ASL, ASPH, ASPNAT, ASXL1, ATAD2, ATAD2B, ATCAY, ATF3, ATF7IP, ATG101, ATG12, ATG16L1, ATG16L2, ATG9A, ATG9B, ATL1, ATL2, ATM, ATMIN, ATOH8, ATOSA, ATOSB,
ATP10D, ATP11A, ATP11B, ATP1A1, ATP2A3, ATP2B2, ATP2C2, ATP5F1B, ATP5F1C, ATP5F1D, ATP5MC2, ATP5ME, ATP5MG, ATP5MJ, ATP5PD, ATP6V0C, ATP6V0D1, ATP6V0E1, ATP6V0E2, ATP6V1A, ATP6V1C1, ATP6V1D, ATP6V1G2, ATP7A, ATP8B2,
ATP8B3, ATP9A, ATPAF1, ATPSCKMT, ATRAID, ATRNL1, ATRX, ATXN1L, ATXN2L, ATXN3, ATXN7L1, ATXN7L2, AUH, AUP1, AURKAIP1, AURKB, AUTS2, AVL9, AVPR1A, AVPR1B, AXIN1, AXIN2, AZI2, AZIN1, B3GALT4,
B3GALT6, B3GAT2, B3GLCT, B3GNT1, B3GNT3, B3GNT7, B3GNT9, B4GALNT1, B4GALT6, B4GALT7, B9D1, BACC1, BACE1, BACE2, BAG1, BAG4, BAHCC1, BAHD1, BAIAP2L1, BAK1, BAMBI, BANF1, BANP, BARX2, BASP1,
BATF3, BAZ1B, BAZ2A, BBC3, BBIP1, BBS1, BBS10, BBS2, BBX, BCAN, BCAP31, BCAS2, BCDIN3D, BCL11B, BCL2, BCL2L1, BCL2L11, BCL2L12, BCL6B, BCL7A, BCL7C, BCL9L, BCLAF3, BCORL1, BCR,
BCS1L, BDH2, BDNF, BECN1, BEGAIN, BEND3, BEND6, BEND7, BEST1, BEST2, BET1L, BEX2, BFSP1, BHLHE40, BICD1, BICDL1, BICDL2, BID, BIN2, BIRC5, BIVM, BLOC1S1, BLOC1S3, BLTP2, BLVRB,
BMF, BMP1, BMP2, BMP4, BMP6, BMP7, BMPR2, BMS1, BNC2, BNIP2, BNIP3L, BOC, BOD1L1, BOK, BOLA2, BOLA3, BOLL, BORCS5, BPI, BPTF, BRD10, BRD2, BRD7, BRD9, BRIP1,
BRIX1, BRK1, BRPF3, BRWD3, BSCL2, BSG, BSND, BSX, BTBD10, BTBD16, BTBD17, BTBD6, BTC, BTF3, BTG1, BTG2, BTNL10P, BTRC, BUD13, BUD23, BYSL, C10orf90, C11orf52, C11orf58, C11orf68,
C11orf86, C11orf87, C12orf42, C12orf43, C12orf56, C12orf57, C14orf119, C14orf180, C15orf40, C16orf46, C16orf54, C16orf90, C17orf78, C18orf54, C19orf12, C1D, C1GALT1, C1orf198, C1orf35, C1orf50, C1orf52, C1orf54, C1orf94, C1QBP, C1QC,
C1QL3, C1QL4, C1QTNF1, C1QTNF12, C1QTNF2, C1R, C1RL, C22orf23, C2CD3, C2CD4A, C2CD4B, C2CD4C, C2orf42, C2orf68, C2orf76, C3orf80, C4orf36, C5orf22, C5orf63, C6orf118, C6orf120, C6orf62, C6orf89, C8orf34, C8orf82,
C9orf152, C9orf40, C9orf78, C9orf85, CA13, CA14, CA2, CAB39, CABIN1, CABP1, CABP2, CABYR, CACFD1, CACHD1, CACNA1D, CACNA1E, CACNA1H, CACNA1S, CACNB2, CACNB3, CACNG3, CACYBP, CAD, CADM1, CADPS,
CADPS2, CALB2, CALCA, CALCB, CALM1, CALU, CALY, CAMK1D, CAMK2D, CAMK2G, CAMK2N1, CAMK2N2, CAMKMT, CAMSAP2, CAMTA1, CAMTA2, CAND2, CAP2, CAPN1, CAPN2, CAPN5, CAPRIN2, CAPZA1, CARD11, CARHSP1,
CARM1, CARMIL1, CARS2, CASC3, CASK, CASKIN2, CASP2, CASP3, CASTOR1, CATSPER2, CATSPER4, CATSPERZ, CAV1, CAVIN1, CAVIN2, CBFA2T2, CBFA2T3, CBFB, CBL, CBLC, CBLN1, CBLN4, CBR3, CBX2, CBX4,
CBY1, CCAR2, CCBE1, CCDC102A, CCDC110, CCDC121, CCDC122, CCDC124, CCDC125, CCDC126, CCDC136, CCDC138, CCDC142, CCDC148, CCDC15, CCDC162P, CCDC17, CCDC177, CCDC182, CCDC186, CCDC191, CCDC38, CCDC42, CCDC59, CCDC6,
CCDC71L, CCDC73, CCDC83, CCDC85A, CCDC85B, CCDC86, CCDC88B, CCDC88C, CCDC90B, CCDC92, CCDC97, CCDC9B, CCIN, CCK, CCL1, CCL5, CCN1, CCNA2, CCNB1, CCNC, CCND1, CCNE2, CCNF, CCNG2, CCNK,
CCNT1, CCNT2, CCNY, CCP110, CCR10, CCR4, CCT5, CCT7, CD151, CD164, CD200, CD24, CD247, CD276, CD2BP2, CD300LG, CD38, CD40, CD46, CD55, CD6, CD7, CD72, CD96, CDAN1,
CDC123, CDC14A, CDC25A, CDC25B, CDC26, CDC34, CDC40, CDC42BPG, CDC42EP1, CDC42EP2, CDC42EP4, CDC50B, CDC6, CDC7, CDC73, CDH10, CDH11, CDH13, CDH2, CDH20, CDH22, CDH23, CDH24, CDH4, CDH6,
CDIPT, CDK13, CDK14, CDK16, CDK17, CDK18, CDK19, CDK2, CDK20, CDK2AP1, CDK2AP2, CDK5R1, CDK5RAP1, CDK5RAP3, CDK6, CDK9, CDKAL1, CDKL1, CDKL4, CDKL5, CDKN2A, CDKN2B, CDPF1, CDS1, CDS2,
CDT1, CDX1, CEBPA, CEBPB, CEBPD, CECR2, CELF1, CELF3, CELF4, CELF5, CELSR1, CELSR3, CEMIP, CEMIP2, CENATAC, CENPB, CENPC, CENPS, CENPW, CEP120, CEP128, CEP152, CEP162, CEP164, CEP19,
CEP20, CEP55, CEP57, CEP70, CEP76, CEP85, CERCAM, CERK, CERS2, CERS3, CERS6, CFAP100, CFAP184, CFAP210, CFAP276, CFAP299, CFAP43, CFAP58, CFAP68, CFAP74, CFAP77, CFAP96, CFAP97D1, CGN, CGNL1,
CGREF1, CGRRF1, CHAF1A, CHAF1B, CHAMP1, CHAT, CHCT1, CHD1, CHD1L, CHD6, CHD7, CHD9, CHEK2, CHGB, CHLSN, CHMP1A, CHMP5, CHORDC1, CHP1, CHPF, CHPF2, CHRD, CHRM1, CHRM4, CHRM5,
CHRNA4, CHRNA7, CHRNB1, CHRNG, CHST14, CHST15, CHST2, CHST3, CHST7, CHSY3, CIAO2A, CIAO3, CIART, CIB2, CIBAR1, CIBAR2, CIDEB, CILP2, CIMIP5, CIPC, CIROZ, CISH, CITED1, CITED2, CIZ1,
CLBA1, CLCF1, CLCN2, CLCN4, CLCN6, CLDN1, CLDN20, CLDN23, CLDN3, CLEC18A, CLEC4G, CLIC1, CLIC4, CLIC5, CLK1, CLMP, CLNS1A, CLPB, CLSTN2, CLTC, CLU, CLVS1, CMKLR1, CMTM3, CMTM6,
CMYA5, CNDP2, CNEP1R1, CNFN, CNGA3, CNIH1, CNIH2, CNKSR2, CNKSR3, CNMD, CNN2, CNN3, CNNM1, CNNM2, CNNM3, CNNM4, CNOT10, CNOT3, CNOT6, CNPPD1, CNPY1, CNTD1, CNTFR, CNTLN, CNTNAP1,
CNTNAP3, CNTNAP4, CNTNAP5, COA3, COA5, COASY, COG1, COG2, COG3, COG4, COG5, COG8, COIL, COL11A2, COL12A1, COL13A1, COL14A1, COL16A1, COL1A1, COL1A2, COL23A1, COL26A1, COL27A1, COL4A3, COL4A4,
COL5A1, COL6A2, COL9A2, COLEC12, COLGALT1, COMMD1, COMT, COMTD1, COPB1, COPG1, COPS5, COPS7B, COPS8, COQ10B, COQ2, CORIN, CORO1A, CORO1B, CORO1C, CORO2A, CORO2B, CORO6, COX11, COX14, COX15,
COX19, COX6A1, COXFA4, COXFA4L2, COXFA4L3, CPE, CPEB1, CPEB3, CPED1, CPLANE2, CPLX2, CPLX3, CPNE2, CPNE4, CPNE5, CPNE8, CPOX, CPPED1, CPSF1, CPT1A, CPTP, CPXM2, CPZ, CR1L, CR2,
CRACDL, CRACR2B, CRAMP1, CRB2, CRB3, CRBN, CREB3L1, CREBBP, CREBL2, CREBRF, CREBZF, CREG1, CREG2, CRH, CRHBP, CRHR1, CRIP2, CRIPT, CRISP2, CRISPLD2, CRK, CRLS1, CRMP1, CROCC, CROT,
CRTAC1, CRTAP, CRTC3, CRY1, CRYBA2, CRYBB3, CRYBG1, CRYZ, CRYZL1, CSAD, CSDC2, CSF1, CSF2RB, CSF3, CSF3R, CSGALNACT1, CSHL1, CSK, CSMD3, CSNK1G1, CSNK2A2, CSNK2B, CSPP1, CSRNP1, CST6,
CSTF3, CSTL1, CTBP2, CTC1, CTCF, CTDSP1, CTDSP2, CTHRC1, CTIF, CTNNA1, CTNNA2, CTNND2, CTSA, CTSC, CTSH, CTSO, CTXN1, CUEDC1, CUEDC2, CUL4A, CUL5, CUTC, CUX1, CWF19L2, CXCL1,
CXCL12, CXCL16, CXCL3, CXCR1, CXCR4, CXXC1, CYB561, CYB561A3, CYB561D1, CYB5R3, CYBA, CYBC1, CYC1, CYP19A1, CYP1B1, CYP24A1, CYP26C1, CYP27B1, CYP2R1, CYP2W1, CYP46A1, CYREN, CYRIA, CYS1, CYTH4,
CYTL1, DAAM1, DAB1, DACT1, DACT3, DAGLA, DALRD3, DAP3, DAPK1, DAPK2, DARS1, DAZAP2, DAZL, DBI, DBNDD1, DBNDD2, DBNL, DBT, DCAF10, DCAF12L1, DCAF15, DCAF17, DCAF5, DCAF6, DCAF7,
DCBLD1, DCC, DCDC2, DCLK1, DCLRE1C, DCP1A, DCP1B, DCTD, DCTN1, DCTN2, DCTPP1, DCUN1D2, DDAH2, DDB1, DDB2, DDIAS, DDIT4, DDO, DDR1, DDRGK1, DDT, DDX18, DDX20, DDX21, DDX24,
DDX41, DDX46, DDX47, DDX51, DDX55, DEAF1, DECR2, DEDD2, DEF6, DEF8, DEFB129, DEK, DELE1, DENND10, DENND11, DENND1B, DENND2B, DENND4A, DENND4B, DENND6B, DENR, DEPDC5, DEPP1, DEPTOR, DERA,
DESI2, DET1, DGAT1, DGCR6, DGKG, DGKZ, DHFR, DHPS, DHRS1, DHRS13, DHRS4, DHRS9, DHTKD1, DHX15, DHX16, DHX33, DHX34, DHX38, DHX57, DHX58, DHX8, DHX9, DIABLO, DIAPH1, DIDO1,
DIO3, DIO3OS, DIP2A, DIP2B, DIPK1A, DIPK2A, DIRAS2, DIS3L, DISC1, DISP2, DISP3, DKK1, DKK2, DKK4, DLG3, DLG5, DLGAP2, DLGAP4, DLK1, DLK2, DLL1, DLL3, DLL4, DLX2, DLX3,
DMAC1, DMAC2, DMKN, DMRT3, DMTN, DNA2, DNAAF1, DNAAF9, DNAH10, DNAH7, DNAI1, DNAJA3, DNAJB14, DNAJB2, DNAJB5, DNAJB9, DNAJC11, DNAJC12, DNAJC13, DNAJC15, DNAJC2, DNAJC22, DNAJC30, DNAJC4, DNAJC9,
DNASE1L2, DNASE1L3, DNER, DNLZ, DNM1, DNM1L, DNMBP, DNMT3A, DNMT3L, DNPEP, DNTTIP2, DOC2A, DOCK10, DOCK3, DOCK5, DOCK8, DOK1, DOK4, DOK7, DOP1A, DOP1B, DPF3, DPH3, DPH7, DPM1,
DPP8, DPY19L1, DPY19L4, DPY30, DPYSL3, DPYSL5, DRAP1, DRC10, DRC12, DRC2, DRC4, DRC8, DRD1, DRD4, DROSHA, DSCR8, DSE, DSEL, DSTYK, DTD1, DTL, DTNBP1, DTWD2, DTX2, DTX3L,
DTX4, DTYMK, DUOXA1, DUS3L, DUS4L, DUSP1, DUSP12, DUSP13B, DUSP16, DUSP22, DUSP23, DUSP28, DUSP3, DUSP4, DUSP5, DUSP6, DUSP8, DUT, DVL1, DVL2, DYM, DYNC1LI2, DYNLT5, E2F5, E2F6,
EBF1, EBF2, EBF4, EBP, ECD, ECE2, ECH1, ECHDC1, ECHDC2, ECPAS, ECSIT, ECT2L, EDAR, EDARADD, EDC4, EDIL3, EDN1, EDN2, EDNRA, EDRF1, EEF1A1, EEF1AKMT2, EEF1E1, EEF2, EEF2K,
EEF2KMT, EEIG2, EFCAB14, EFCAB6, EFCC1, EFNA1, EFNA2, EFNA4, EFNB1, EFNB2, EFNB3, EGFR, EGLN3, EGR1, EGR2, EHBP1, EHBP1L1, EHD1, EHD2, EHD3, EHD4, EID2, EID2B, EIF1AD, EIF1B,
EIF2B4, EIF2B5, EIF2S1, EIF2S3, EIF3C, EIF3F, EIF3G, EIF3I, EIF3J, EIF3K, EIF4A2, EIF4B, EIF4E, EIF4EBP1, EIF4EBP2, EIF4G2, EIF5, EIF5A, EIF5B, EIF6, ELAC1, ELAPOR1, ELAVL4, ELF3, ELF4,
ELFN1, ELL2, ELMO1, ELMO3, ELMOD1, ELN, ELOB, ELOVL1, ELOVL2, ELOVL4, ELOVL7, ELP6, EMC1, EME2, EMILIN2, EML2, EML3, EMP2, EMP3, ENC1, ENDOG, ENDOV, ENOPH1, ENTPD6, ENTPD7,
ENTREP2, ENY2, EOGT, EOMES, EP300, EP400, EPB41, EPB41L4A, EPB41L4B, EPC2, EPDR1, EPHA1, EPHA2, EPHA4, EPHA5, EPHA6, EPHA7, EPHB1, EPHB2, EPHB3, EPHB4, EPHB6, EPN1, EPN2, EPOR,
EPPIN, EPS8, EPS8L2, ERAP1, ERBB3, ERC2, ERCC1, ERCC2, ERCC4, ERCC8, ERF, ERFE, ERH, ERI1, ERI2, ERICH2, ERICH6B, ERLIN2, ERMP1, ERP27, ESCO1, ESM1, ESPN, ESR2, ESS2,
ESYT1, ETF1, ETS2, ETV1, ETV2, EVA1A, EVA1B, EVC, EVC2, EVI5L, EXD1, EXOC3L4, EXOC6, EXOC8, EXOG, EXOSC4, EXOSC6, EXOSC8, EXT2, EXTL3, EYA4, EZH1, F3, F8A1, FA2H,
FAAP100, FAAP20, FABP12, FABP3, FABP5, FADD, FADS1, FADS2, FADS3, FADS6, FAF2, FAHD1, FAM120A, FAM120AOS, FAM124A, FAM131B, FAM133B, FAM13C, FAM149B1, FAM156A, FAM162A, FAM163A, FAM167B, FAM171A1, FAM171A2,
FAM174C, FAM178B, FAM187B, FAM199X, FAM20A, FAM217B, FAM219A, FAM220A, FAM221A, FAM222A, FAM227A, FAM228A, FAM228B, FAM229A, FAM234A, FAM234B, FAM241B, FAM3A, FAM3C, FAM43A, FAM50A, FAM50B, FAM53A, FAM53B, FAM76B,
FAM78B, FAM89A, FAM89B, FAN1, FANCA, FANCL, FAR1, FARP1, FAS, FASN, FASTKD4, FAT4, FBH1, FBL, FBN2, FBP2, FBXL15, FBXL16, FBXL22, FBXL6, FBXL7, FBXL9P, FBXO11, FBXO16, FBXO17,
FBXO2, FBXO28, FBXO3, FBXO30, FBXO32, FBXO33, FBXO34, FBXO38, FBXO42, FBXO43, FBXO44, FBXO46, FBXO47, FBXO6, FBXO7, FCHO2, FCHSD2, FDXACB1, FEM1A, FERMT3, FES, FEZF1, FFAR1, FFAR2, FGD2,
FGD6, FGF13, FGF17, FGF18, FGF19, FGF2, FGF20, FGF21, FGF23, FGF7, FGFBP3, FGFR2, FGFRL1, FHDC1, FHIP2A, FHIP2B, FHOD1, FHOD3, FIBIN, FIBP, FIG4, FIGN, FIGNL1, FIGNL2, FIMP1,
FIP1L1, FIRRM, FITM2, FJX1, FKBP10, FKBP1A, FKBP1B, FKBP2, FKBP7, FLI1, FLII, FLNA, FLNB, FLNC, FLOT1, FLRT1, FLRT2, FLRT3, FLT3LG, FLVCR2, FMC1, FMNL3, FMO4, FMOD, FNBP1L,
FNBP4, FNDC10, FNDC3A, FNDC3B, FNDC5, FNDC8, FNIP2, FNTA, FNTB, FOSB, FOSL1, FOSL2, FOXA2, FOXA3, FOXC1, FOXC2, FOXD2, FOXE1, FOXE3, FOXF1, FOXI2, FOXI3, FOXJ1, FOXL2, FOXO3,
FOXO6, FOXQ1, FOXRED2, FOXS1, FPGS, FRAS1, FRAT1, FREM2, FRG1, FRMD4B, FRMD5, FRMD6, FRS3, FSD1L, FST, FSTL4, FUBP3, FUCA1, FUNDC1, FUNDC2, FUS, FUT1, FUT7, FUT9, FUZ,
FXN, FXR2, FXYD3, FXYD7, FYB2, FYTTD1, FZD1, FZD5, FZD7, FZD8, G0S2, G6PD, GAA, GAB1, GABBR2, GABPB2, GABRA2, GABRA5, GABRB1, GABRE, GABRG3, GAD1, GADD45A, GADD45B, GADD45G,
GALNS, GALNT10, GALNT14, GALNT16, GALNT17, GALNT18, GALNT4, GALR2, GALR3, GALT, GAREM1, GAREM2, GAS1, GAS2L1, GAS2L3, GASK1A, GASK1B, GATA3, GATA6, GATAD1, GATAD2A, GATB, GATC, GATD1, GBE1,
GBP3, GBX1, GCAT, GCC1, GCG, GCH1, GCHFR, GCLC, GCLM, GCN1, GCNT4, GCSAM, GCSH, GDA, GDAP1, GDF11, GDF15, GDF2, GDF5, GDF7, GDI1, GDNF, GDPD1, GDPD2, GDPD5,
GEMIN4, GEMIN6, GEMIN8, GET1, GFI1B, GFM1, GFOD1, GFRA1, GGA1, GGCT, GGNBP2, GGT5, GGT7, GHITM, GHR, GIGYF1, GIMAP1, GIMAP3P, GIMAP5, GIMAP8, GIMD1, GIN1, GINS2, GINS4, GIPC3,
GIT1, GJA10, GJA4, GJB2, GJC2, GJD3, GLB1, GLDN, GLE1, GLI1, GLI2, GLIPR2, GLIS2, GLIS3, GLMN, GLO1, GLOD4, GLOD5, GLP2R, GLRA1, GLRX3, GLTP, GLTPD2, GLUL, GLYCTK,
GMFB, GMFG, GMPPB, GMPR, GNA14, GNAI1, GNAI3, GNAL, GNAS, GNAT1, GNG10, GNG2, GNG3, GNG4, GNG7, GNG8, GNGT2, GNL1, GNL3L, GNMT, GNPDA1, GNPDA2, GNPTAB, GNS, GOLGA2,
GOLM2, GOLT1A, GON7, GORASP2, GOSR1, GOT1L1, GOT2, GPAA1, GPANK1, GPAT4, GPBP1L1, GPC1, GPC3, GPC4, GPC6, GPHA2, GPHN, GPR108, GPR135, GPR137C, GPR150, GPR153, GPR156, GPR157, GPR160,
GPR162, GPR176, GPR26, GPR3, GPR39, GPR62, GPR84, GPR88, GPRASP3, GPRC5A, GPRC5B, GPRIN3, GPS2, GPSM2, GPX4, GPX7, GRAMD2B, GRB10, GRB14, GREB1, GREB1L, GRHL1, GRHL2, GRHPR, GRIA4,
GRID1, GRID2, GRIFIN, GRIK2, GRIK4, GRIN1, GRIN2A, GRIN2B, GRIN2C, GRIN3A, GRIN3B, GRINA, GRK2, GRK4, GRK5, GRK6, GRM1, GRM2, GRM8, GRN, GRPR, GSE1, GSG1L, GSK3A, GSTCD,
GSTK1, GSTM1, GSTM2, GSTM4, GSTO1, GSTO2, GSTP1, GSTZ1, GSX2, GTF2A1L, GTF2H2, GTF2IRD1, GTF3C2, GTF3C6, GTPBP4, GUCA1B, GUCY1A2, GUCY1B2, GUCY2EP, GULP1, GYPA, GYS1, GZF1, H1-1, H1-10,
H1-5, H1-6, H1-9P, H19, H2AC13, H2AC25, H2AX, H2AZ1, H2AZ2, H2BC13, H2BC26, H2BC27P, H3-3A, H3-3B, H3C1, H4C1, H4C11, H4C14, H4C3, H6PD, HADH, HADHA, HADHB, HAGH, HAL,
HAP1, HAPLN1, HAPLN3, HAPLN4, HAPSTR1, HAS2, HAS3, HASPIN, HAUS2, HAUS4, HAUS7, HAUS8, HBEGF, HBP1, HBQ1, HCFC1, HCK, HCN1, HCN3, HCN4, HCRT, HCRTR1, HDAC1, HDAC10, HDAC3,
HDAC6, HDDC3, HDHD5, HDLBP, HDX, HEATR3, HEATR6, HEBP2, HECTD1, HECTD2, HECTD3, HELZ, HEPACAM2, HERC4, HERPUD1, HES1, HES2, HES6, HEXB, HEXIM1, HEYL, HGFAC, HGH1, HHATL, HHIP,
HHIPL1, HIBADH, HIC1, HIF1A, HIF1AN, HIF3A, HINT1, HINT3, HIP1, HIPK2, HIPK3, HIRA, HIVEP1, HJURP, HK2, HLA-DMA, HLA-DOA, HLA-DQA1, HLA-E, HLF, HLX, HM13, HMCN1, HMG20A, HMG20B,
HMGA1, HMGCS2, HMGN3, HMGN5, HMGXB4, HMX2, HMX3, HNRNPD, HNRNPDL, HNRNPH1, HNRNPH3, HNRNPK, HNRNPL, HNRNPLL, HNRNPM, HNRNPUL1, HNRNPUL2, HOATZ, HOGA1, HOMER1, HOMER3, HOOK2, HOOK3, HOXA10, HOXA11,
HOXA11-AS, HOXA13, HOXA3, HOXA4, HOXA5, HOXA9, HOXB5, HOXC10, HOXC11, HOXC5, HOXD10, HOXD11, HOXD12, HOXD3, HOXD8, HOXD9, HPCA, HPCAL1, HPDL, HPS1, HPSE, HR, HRH1, HRK, HROB,
HS1BP3, HS3ST1, HS3ST2, HS3ST3A1, HS3ST3B1, HS3ST5, HS6ST2, HS6ST3, HSCB, HSD11B2, HSD17B11, HSD17B14, HSD17B6, HSD17B8, HSD3B7, HSDL1, HSF4, HSH2D, HSP90AB1, HSPA12A, HSPA8, HSPB8, HSPB9, HSPG2, HSPH1,
HTR1A, HTR1B, HTR1D, HTR3B, HTR4, HTR5BP, HTR6, HTR7, HTRA2, HTRA3, HUNK, HUS1, HUWE1, HYCC1, HYLS1, HYOU1, IAH1, ICAM4, ICAM5, ICE2, ICOSLG, ID4, IDH1, IDH3B, IDH3G,
IDI1, IDNK, IDUA, IER5L, IFFO1, IFI30, IFI35, IFIH1, IFIT2, IFITM3, IFNB1, IFT122, IFT140, IFT25, IFT38, IFT43, IFT46, IGF1R, IGF2, IGF2-AS, IGF2BP2, IGF2BP3, IGFALS, IGFBP2, IGFBP3,
IGFBP4, IGFBP6, IGFBP7, IGSF10, IGSF11, IGSF21, IGSF3, IGSF8, IGSF9, IKBKB, IKBKG, IL10RA, IL10RB, IL11, IL11RA, IL12B, IL17D, IL17RA, IL17RC, IL1RAPL2, IL20RA, IL27RA, IL3RA, IL6, IL6R,
IL7, ILDR2, ILF2, ILF3, ILK, IMP4, IMPA2, INAFM1, INAVA, ING1, ING5, INHBB, INHBE, INKA1, INO80D, INPP1, INPP5E, INPP5K, INSC, INSM2, INSR, INSRR, INSYN1, INSYN2A, INSYN2B,
INTS1, INTS10, INTS11, INTS12, INTS14, INTS15, INTS3, INTS5, INTS6L, INTS7, IPO5, IPO7, IQGAP2, IQSEC3, IQUB, IRAG1, IRAK1, IRAK2, IRAK3, IRF2BP2, IRF3, IRF7, IRF9, IRGQ, IRS1,
IRS2, IRS4, IRX1, IRX2, IRX3, IRX5, IRX6, ISCA1, ISCU, ISG20L2, ISL2, ISLR2, ISM1, IST1, ISY1, ITGA10, ITGA2, ITGA3, ITGA4, ITGA5, ITGA6, ITGA8, ITGA9, ITGB1, ITGB3,
ITGB4, ITGB6, ITGBL1, ITIH1, ITIH5, ITM2C, ITPA, ITPK1, ITPKB, ITPKC, ITPR2, ITPRID2, ITPRIP, ITPRIPL2, ITSN1, JADE2, JAG1, JAG2, JAGN1, JAM2, JCAD, JKAMP, JMJD8, JPH4, JPT1,
JPT2, JRK, JTB, JUN, JUNB, JUP, KANK1, KANK3, KANK4, KANSL1, KAT2B, KAT6B, KATNBL1, KAZALD1, KAZN, KBTBD13, KCNA2, KCNA6, KCNA7, KCNB1, KCNC1, KCNC3, KCNC4, KCNF1, KCNG1,
KCNG2, KCNG3, KCNH1, KCNH3, KCNH4, KCNH5, KCNH8, KCNIP1, KCNIP2, KCNJ11, KCNJ2, KCNJ6, KCNK1, KCNK12, KCNK13, KCNK15, KCNMA1, KCNMB4, KCNN2, KCNQ1OT1, KCNQ3, KCNQ5, KCNS2, KCNS3, KCNV1,
KCTD1, KCTD11, KCTD12, KCTD18, KCTD19, KCTD2, KCTD6, KCTD7, KCTD8, KDELR1, KDM1A, KDM2B, KDM3A, KDM3B, KDM7A, KEAP1, KHDC4, KHDRBS3, KHK, KIAA0040, KIAA0513, KIAA1328, KIAA1549, KIAA1755, KICS2,
KIDINS220, KIF11, KIF13A, KIF14, KIF17, KIF1B, KIF23, KIF24, KIF26A, KIF26B, KIFAP3, KIFC1, KIFC2, KIN, KIRREL1, KIRREL2, KIT, KITLG, KIZ, KLC2, KLC3, KLF1, KLF10, KLF15, KLF16,
KLF3, KLF4, KLF5, KLF7, KLHDC10, KLHDC3, KLHDC9, KLHL11, KLHL12, KLHL14, KLHL15, KLHL22, KLHL24, KLHL28, KLHL40, KLHL41, KLHL42, KLK10, KLK8, KMT2A, KMT2B, KMT2E, KMT5A, KMT5B, KNDC1,
KPNA6, KPTN, KRABD3, KRAS, KREMEN2, KRT10, KRT83, KRT86, KRTAP10-7, KRTCAP2, KXD1, L3HYPDH, L3MBTL2, LACC1, LACTB2, LACTBL1, LAMA1, LAMA5, LAMC1, LAMC3, LAMTOR2, LANCL3, LAP3, LAPTM4B, LARGE1,
LBH, LCN6, LDAH, LDLRAD4, LDLRAP1, LEF1, LEKR1, LEMD1, LEO1, LEP, LEPROTL1, LETM2, LETMD1, LGALS12, LGALS3BP, LGALS7, LGI1, LGI4, LGR5, LGR6, LHFPL2, LHFPL4, LHFPL6, LHFPL7, LHX4,
LHX8, LIAT1, LIF, LIG4, LIMCH1, LIMD1, LIMD2, LIMK1, LIMK2, LIMS1, LIMS2, LIN28A, LIN54, LINGO2, LINS1, LIPA, LIPG, LIPT2, LIX1, LMAN1, LMBRD1, LMF2, LMO1, LMOD3, LMTK1,
LMTK2, LMTK3, LNX2, LOC100505478, LOC100505767, LOC101928991, LOC646862, LOC81691, LOXL1, LOXL3, LPAR1, LPAR3, LPAR6, LPCAT3, LPCAT4, LPGAT1, LPL, LPP, LRATD1, LRATD2, LRBA, LRCH1, LRCOL1, LRFN2, LRFN5,
LRIG2, LRMDA, LRP1, LRP10, LRP11, LRP2, LRP2BP, LRP4, LRP5, LRP8, LRPAP1, LRRC10B, LRRC15, LRRC17, LRRC20, LRRC24, LRRC36, LRRC3B, LRRC3C, LRRC41, LRRC42, LRRC45, LRRC46, LRRC47, LRRC49,
LRRC4B, LRRC4C, LRRC57, LRRC59, LRRC66, LRRC7, LRRC71, LRRC73, LRRC75A, LRRC8C, LRRK1, LRRN3, LRRTM1, LRRTM3, LRWD1, LSM1, LSM11, LSM14A, LSM2, LSM4, LSMEM1, LSR, LSS, LTB, LTB4R,
LTB4R2, LTBP1, LTBP2, LTBP3, LTBP4, LTC4S, LTN1, LURAP1L, LXN, LY6G5B, LY75, LYL1, LYPD1, LYRM9, LYSET, LYSMD3, LYST, LYZL4, LYZL6, LZTR1, M1AP, M6PR, MAB21L2, MACIR, MACROD1,
MACROH2A2, MAD1L1, MAD2L2, MADCAM1, MAF, MAF1, MAFA, MAFB, MAFF, MAGEE1, MAGEE2, MAGEL2, MAGI3, MAGIX, MALAT1, MAMDC2, MAN2A1, MAN2A2, MAN2B1, MAN2B2, MAN2C1, MANSC1, MAP1B, MAP1LC3B, MAP2K1,
MAP2K7, MAP3K11, MAP3K12, MAP3K15, MAP3K20, MAP3K21, MAP3K3, MAP3K5, MAP3K6, MAP3K8, MAP3K9, MAP4K1, MAP4K2, MAP4K5, MAP6, MAP7, MAPK1, MAPK14, MAPK1IP1L, MAPK3, MAPK7, MAPK8IP2, MAPK8IP3, MAPK9, MAPKAPK3,
MAPKAPK5, MAPKBP1, MAPT, MARCHF11, MARCHF4, MARCHF5, MARCHF9, MARCKS, MARCKSL1, MARF1, MARK2, MARK4, MARS1, MARS2, MARVELD1, MARVELD2, MARVELD3, MAST1, MAST4, MAT2A, MATCAP1, MATCAP2, MATN2, MATN3, MATR3,
MAZ, MB21D2, MBD1, MBD4, MBNL3, MBOAT1, MBOAT2, MC1R, MC3R, MC5R, MCAM, MCIDAS, MCM3AP, MCM5, MCM6, MCM8, MCM9, MCRIP2, MCRS1, MCTP1, MCU, MDGA1, MDM2, MDP1, MEA1,
MEAF6, MEAK7, MECOM, MED1, MED11, MED12, MED12L, MED13, MED13L, MED15, MED18, MED19, MED20, MED21, MED23, MED4, MEG3, MEGF10, MEGF11, MEGF6, MEGF8, MEI4, MEIG1, MEIOC, MEIS1,
MEIS3, MELTF, MEN1, MEPCE, MERTK, MESP1, MET, METTL17, METTL18, METTL21A, METTL22, METTL24, METTL25, METTL25B, METTL27, METTL2A, METTL4, METTL5, METTL8, MEX3B, MEX3C, MEX3D, MFAP2, MFAP3L, MFHAS1,
MFSD6L, MFSD8, MGA, MGAT5, MGAT5B, MGLL, MGST3, MICAL2, MICAL3, MICALL2, MICOS10, MICOS13, MICU3, MID1IP1, MIDN, MIEF2, MIEN1, MIF4GD, MINAR1, MINDY1, MINPP1, MIOS, MIPEP, MIR1199, MIR1247
